MAP3K10
Homo sapiens, miEAA, miRTarBase mature

microRNAs (4):
- hsa-miR-181a-5p
- hsa-miR-484
- hsa-miR-155-5p
- hsa-miR-181b-5p
